Joubert syndrome 32
Rattus norvegicus, Alliance of Genome Resources disease annotations

A Joubert syndrome that has material basis in homozygous mutation in the SUFU gene on chromosome 10q24.

Identifier: DOID:0080278
Synonyms: JBTS32
Parent terms: is a Joubert syndrome
Evidence codes: IEA electronic annotation

Associated genes (1):
- Sufu (SUFU negative regulator of hedgehog signaling): implicated via orthology, IEA based on SUFU (Hsa)
